microRNA set: positive regulation of metalloendopeptidase activity (GO:1904685)
Species: Rattus norvegicus
Database: miEAA, GO Annotations indirect mature

microRNAs (3):
rno-miR-124-3p, rno-miR-98-5p, rno-miR-17-5p
